ZNF662 (zinc finger protein 662)
Homo sapiens, ChEA3 tissue library, colon

Content: genes co-expressed with the factor in samples of this tissue

Co-expressed genes (300):
ZNF549, AC016712.1, DMAC2L, ZNF224, ZNF844, ARHGEF9, ZNF83, ADCY2, SCAND2P, CATSPER2, GTF2IRD2, CBFA2T2, ZNF660, COL28A1, PHACTR4, GHR, NPHP3, ZNF529, SLC25A16, STRC, KBTBD12, CEP126, HEMK1, ZNF677, DGKB,
SZT2, NFX1, C3orf70, AC008132.13, MAGI2, KIAA1210, CCDC158, USHBP1, GALNT16, CEP63, PTGR2, ZNF486, ZNF605, ZFP82, ZNF615, ZNF234, OPA3, ACOT11, RP11-354K4.1, FOXP1, ZNF383, ZNF382, ZNF470, ZNF611, ELMOD3,
KLF8, PXMP4, TRMT9B, RP11-624J6.2, OR7D2, AS3MT, TPH1, ZNF225, ZNF347, RYR3, ASPA, CTD-2554C21.2, SPMIP8, SRGAP1, CYP4V2, WNT9B, PLEKHA5, PCSK7, PRDM5, L3MBTL4, ABCA9, NANOGNB, KIN, RP11-44D5.1, LRIG2,
ZNF568, ZNF726, ZFP14, MAPDA, ZNF626, SULT1C5P, SLC4A5, RPS11P6, TCEANC, PATE2, ZNF320, LGI1, ZNF765, GK5, AC009518.2, FLG2, NEK5, RP11-492D6.3, CTB-167G5.3, CTC-539A10.7, RP11-455G16.1, MPPED2, LRCH3, PKD1L2, RP11-64D22.1,
ZNF506, TEDDM1, ZNF154, ZNF774, SNTG1, NTRK3, NOS1, PDE11A, ZNF483, EYS, RNF115, MPV17L, ZNF44, S100PBP, ZNF559, ADAM29, GPLD1, NEGR1, KCTD18, ZNF891, SLC36A2, PDE6A, RPS6KA5, DZANK1, MYO18A,
CABP4, STARD8, CFLAR, WTIP, RP5-859M6.1, EIF4A2P5, HTN3, ZNF333, PLA2G2C, RPL32P3, XKR4, NPAP1P3, ASMT, SEC14L6, PGPEP1, LARGE1, ZNF571, ATP6V0A2, RBFOX3, CDH18, KCNB1, AC111200.2, FRK, DAPK2, HYPK,
SLC2A11, FAM221A, VPS53, CYP4F8, TMEM116, ADGRG2, CROCCP3, FRRS1L, FBXL20, PCDHGA1, ATXN3, ZNF793, ABHD18, RRN3P1, GABPB2, NBEAP1, ZMAT1, CA14, PDE4DIP, ZNF93, RP11-266L9.1, RBMS3, ZNF527, ZNF426, ZNF542P,
RNF125, WDR17, ZNF791, CNGB1, ABRAXAS1, LRRC36, ZNF90P1, SSTR2, SGCG, RBMS2P1, SLITRK5, FAM228B, GTF2IRD2B, ZNF554, CPAMD8, ZNF583, COLEC12, PTGIR, ZNF26, ZNF875, STK33, NPFFR1, KIF6, ZNF681, EPB41L4A,
RP11-64C12.3, HIF3A, RFTN2, ZNF829, SPEF2, ZNF493, CCDC144A, PGBD4, KIR3DX1, AAK1, SLC19A4P, TTC7B, CFAP251, FGF13, TYW5, CCDC122, SLC19A3, ZC3H12B, RP11-307A17.2, RP11-820K3.3, ABCB5, INPP5B, ZNF37BP, ZNF562, ZC3H6,
CYB5R5, ZSCAN30, LRRC2, SLC25A45, CTC-543D15.1, TSPAN10, RP5-1000K24.2, AARD, ZNF445, CYP27C1, ACKR2, DISP2, RBM43, KYNU, AP003068.18, AL049794.1, CFAP221, TRIM58, TRDN, CORIN, CSPG4P12, C2orf81, RILPL1, USP8, ZIM3,
RP11-483G21.3, PLEKHH2, ZIK1P1, GPR82, FAM74A4, CEACAM19, SLC1A6, ZNF70, HNRNPA1P30, ZNF268, SLC30A8, HNRNPA1P54, AC110926.4, SCRG1, ZNF766, AC004980.9, ZNF169, ANKRD30BP2, HNRNPA1P40, HTN1, DNAL1, MYO15A, OLA1P3, SIRT5, ZNF99,
LDHAL6CP, SORCS1, PTGR3, POU5F2, UNC80, AKR1B15, CLN5, ZNF850, NME7, CACNA1A, DYNC2LI1, PBX1, ZNF814, CDKL5, B3GALT1, CCDC125, TERB1, CIROZ, CCDC30, C2orf92, TOGARAM2, ADAM32, PCDHA9, ZKSCAN3, TTC28
